Structure: hindlimb phalanx pre-cartilage condensation
Species: Mus musculus
Database: Alliance of Genome Resources curated wild-type expression
Identifier: EMAPA:32950
Parent terms: is a hindlimb digit pre-cartilage condensation; part of hindlimb digit
Child terms with annotated genes: hindlimb digit 1 phalanx pre-cartilage condensation (3); hindlimb digit 2 phalanx pre-cartilage condensation (3); hindlimb digit 3 phalanx pre-cartilage condensation (3); hindlimb digit 4 phalanx pre-cartilage condensation (3); hindlimb digit 5 phalanx pre-cartilage condensation (3)
Aspect: anatomical structure

Genes expressed here (13):
- Cnmd (chondromodulin): (TS21, RNA in situ) PMID:10213081
- Col2a1 (collagen, type II, alpha 1): (TS21, immunohistochemistry) PMID:11470817
- Ets2 (Ets proto-oncogene 2, transcription factor): (TS21, RNA in situ) PMID:12128217
- Extl1 (exostosin-like glycosyltransferase 1): (TS21, RNA in situ) PMID:10878610
- Gli1 (GLI-Kruppel family member GLI1): (TS21, RNA in situ) PMID:11472848
- Gli2 (GLI-Kruppel family member GLI2): (TS21, RNA in situ) PMID:11472848
- Igf1r (insulin-like growth factor I receptor): (TS21, RNA in situ) PMID:9685224
- Igf2 (insulin-like growth factor 2): (TS21, RNA in situ) PMID:9685224
- Igfbp5 (insulin-like growth factor binding protein 5): (TS21, RNA in situ) PMID:9685224
- Irx1 (Iroquois homeobox 1): (TS21, RNA in situ) PMID:11472848
- Papss2 (3'-phosphoadenosine 5'-phosphosulfate synthase 2): (TS21, RNA in situ) PMID:17436279
- Ror2 (receptor tyrosine kinase-like orphan receptor 2): (TS21, knock-in reporter) PMID:10700182
- Sox9 (SRY (sex determining region Y)-box 9): (TS21, RNA in situ) PMID:21194678

Further genes annotated to more specific terms (1):
Rara
